# Glycerolipid Metabolism

Organism: Homo sapiens
Source: SMPDB, Enrichment Map gene sets

Genes (11):
AGPAT1 AKR1B1 ALDH3A1 GLYCTK GPAM GPD1 GPD2 LIPC LPL PLPP1 PLPP2

Identifier: SMP0000039
